Organism: Homo sapiens
Source: Harmonizome dataset DisGeNET Gene-Phenotype Associations
Set type: phenotype
Association: gene-phenotype associations curated from genetic association studies
Measurement: genetic association by data aggregation from genome-wide association and other genetic association studies

Genes (533):
ATRX, PARK7, SLC19A3, NDUFAF5, NRAS, NEK2, DLAT, DDHD2, RDH12, RTN2, HLA-B, HUWE1, SPTBN2, PDE6B, RUSC2, PEX1, EYA1, SPG21, AIFM1, FAS, TTC8, ERLIN1, TMEM67, KRAS, AAAS,
LINS1, TRAPPC11, SIGMAR1, NCAPD3, LRAT, POLR3A, AP5Z1, CDK5RAP2, GTF2I, PTS, PAX1, ALG11, PARS2, MT-ND4, MERTK, GPAA1, JAM3, CNGB1, GLRB, WDR62, IRF2BPL, CA8, DCTN1, ERCC3, MATR3,
TMEM186, KCNJ6, KLRC4, PANK2, B4GALNT1, TUBB2B, PRPF6, NSD1, MAK, OPA1, ATP8A2, SCYL1, REEP1, MT-ND5, AP1S2, COQ9, APC2, ASPM, JMJD8, GDAP2, TRMT5, AP4E1, IFT88, DARS1, GFM1,
DSTYK, L1CAM, ADAR, CYP27A1, ADGRG1, GARS1, ABCA4, RP1, FANCL, VAC14, BAZ1B, NUBPL, CTSF, LRRK2, AP4B1, TIMM8A, RAD51, WARS2, ISCA1, RP2, KDM5C, CRX, ERCC1, PEX16, SPTAN1,
COPB2, BBS2, ARL3, USH2A, ISCA2, INPP5E, PEX19, ATXN1, ALG2, NARS2, EP300, PLG, PEX14, GLRA1, CLRN1, CC2D2A, COQ8A, TFG, MT-ND1, PET100, RARS2, PRKCG, HTT, SURF1, KIF5A,
ALS2, BEST1, CEP152, MLXIPL, SNCA, CYFIP2, FANCG, VAMP1, CHMP2B, ALG3, GCSH, ABHD12, PRDM8, FOXRED1, NT5C2, PRNP, PCLO, CFAP418, SPATA7, COX10, HTRA1, SLC46A1, FANCA, MRPS34, CEP135,
ITPR1, SLC6A19, PSAT1, SOD1, FARS2, PQBP1, MT-ND6, ACSL4, HGSNAT, STIL, GRN, PEX13, ERAP1, KNL1, PRPH2, GLDC, SLC18A2, ZNF408, FANCF, PDGFB, CRAT, RLBP1, MECP2, TGM6, DYNC1I2,
RPGRIP1L, NUP62, ANKLE2, PAH, KCNK4, EXOSC9, ATP6V1A, HRAS, CPT1C, FANCD2, NDUFAF4, HSPD1, IL12A, TUB, PMPCA, SETD2, ATXN10, CNTNAP1, MAPT, ELOVL4, ARX, IMPDH1, BRIP1, UBE3A, MCCC1,
DPAGT1, CIT, RGR, ARHGEF18, ASNS, FAM161A, CPAP, NSUN2, AHI1, ATXN7, ADCY5, CA4, KLHL7, TRAPPC14, IFT172, PSAP, C9orf72, NDUFS4, TRAPPC6B, VPS13C, AMPD2, CTNNA2, RARS1, DHDDS, COXFA4,
OPA3, DDC, CACNA1G, SLC7A14, VLDLR, DGUOK, OFD1, PLA2G6, GNAQ, LMNB1, NDUFV2, ATAD1, CEP63, DNAJC6, RP9, LIMK1, CWF19L1, SLC16A2, SASS6, RBP3, DARS2, ATXN8, NDUFS7, CASK, KIZ,
PLP1, CACNA1E, PEX10, FANCC, CERKL, GUCA1B, HIBCH, ACOX1, KIDINS220, CHP1, WWOX, SDHA, COG4, IREB2, BICD2, PRPF4, COX15, PDE6G, SLC39A8, ATP13A2, PEX26, PSEN1, GRIN1, AUTS2, KCNA1,
KCNC3, VCP, ELN, IMPG2, MCPH1, PDHA1, IFT140, ATXN3, GPHN, TOPORS, CCDC88A, ZFR, GCLC, PRKN, PRCD, NDUFS3, FANCM, ATL1, PPP3CA, IBA57, PDYN, UCHL1, MAD2L2, PRPF8, IL10,
RHO, WDR4, RAD51C, SAG, BRAT1, NDUFAF2, SLC2A1, NDUFAF3, HEXB, SCAPER, ALG9, SQSTM1, GLUL, MT-ND3, HTRA2, SPR, ABCB7, MAT1A, NDUFA10, NDUFAF6, PCDH12, CHRNB2, LIPT1, AHR, PIGN,
ARL6, GBA2, TAF13, CLIP2, SDHAF1, TTBK2, FANCI, NEFH, DDX3X, SLC1A4, KIF14, CCR1, PODXL, NDUFA2, PEX6, PRPF31, MCCC2, FRMPD4, C4A, IL23R, NDUFA13, NDUFA12, ANO10, TMEM106B, MCOLN1,
GPT2, PCARE, CCDC88C, SPG11, PYCR2, TCTN2, MEFV, IGHMBP2, SLC20A2, MTPAP, CACNA1A, REEP6, XRCC2, NDUFS8, NAGA, GM2A, NKX6-2, NDUFA9, MFF, RAB3GAP1, RPE65, GCH1, CLPB, PHC1, NDE1,
MTRFR, SPART, TLR4, SLC25A22, PROM1, BRCA2, CHCHD2, TTPA, WASHC5, CNGA1, PRKRA, OCLN, GLRX5, STAT4, NEK1, HPRT1, SPAST, PPP2R2B, SLC29A3, MT-ND2, TREM2, SLC6A5, DENND5A, AUH, ELP2,
NFASC, AGBL5, MAN2B1, WDR81, KIF1A, KIAA1549, IFIH1, NR2E3, ABAT, BCS1L, POMGNT1, PEX5, DNMT1, GLYCTK, CDK6, SNRNP200, JPH3, CREBBP, RFT1, ZNHIT3, UBAC2, PEX2, SPG7, RPGR, PLCB1,
WDR73, NTRK2, TRIP12, MECR, RUBCN, VWA3B, ECHS1, ZNF513, NRL, FBXO7, TULP1, EIF2S3, REEP2, TAF2, MT-ATP6, SACS, AMT, CLP1, GJC2, CRB1, CYP7B1, AP4S1, PINK1, PMP22, PRPH,
FTL, NDUFV1, PEX3, IDH3B, GAD1, COQ2, SLX4, ERCC4, SETX, SIK1, STUB1, TBX4, GMPPA, PALB2, ALDH18A1, HYCC1, SLC25A12, NALCN, MTFMT, ABCC8, GTF2IRD1, GRM1, DDHD1, DHX38, RNASEH2C,
ERLIN2, PRPF3, UQCRQ, NEU1, TBK1, UBE2T, GJA1, PIGA, GAN, FANCB, PEX12, GAMT, GBA1, FUS, ARL2BP, AP4M1, PDGFRB, PDE6A, TOE1, ARSA, KIF1C, VRK1, FANCE, RFWD3, IDH3A,
VPS13D, RLIM, FSCN2, SCN8A, NDUFS1, UBAP1, BSCL2, TACO1, BRCA1, SAMD9L, RFC2, TBL2, SDHD, PNPLA6, MYORG, CHMP1A, PGAP1, C19orf12, ROM1, NOP56, PEX11B, MARS2, POLR3B, MFSD2A, NDUFS2,
GTPBP2, EYS, KCND3, CDHR1, SEMA4A, EXOSC3, TPP1, CSF1R

Gene set: Hyperreflexia
Hyperreflexia is the presence of hyperactive stretch reflexes of the muscles. (Human Phenotype Ontology, HP_0001347)
Link: https://www.disgenet.org/browser/0/1/0/C0151889
